Set: SAOS2
Species: Homo sapiens
Database: Harmonizome dataset CCLE Cell Line Gene Expression Profiles
Description: Human osteogenic sarcoma, established from the primary osteogenic sarcoma of an 11-year-old Caucasian woman in 1973. (BRENDA Tissue and Enzyme Source Ontology, BTO_0000971)
Set type: cell line
Association: gene-cell line associations by differential expression of gene across cell lines
Measurement: gene expression by microarray

High expression (276):
SALL3 PANX3 ILDR2 GLIS1 SLN ZXDB ZNF45 FAF1 AJAP1 ZBTB21 ZXDA EPYC GNG5 NOTUM MYH3 JMJD6 WBP4 ROS1 SP7 SAMD11 NTM ALPL WDR88 PTBP2 KIFC1
DIAPH3 MAPK9 MYL1 SPECC1L OTUD7A ZNF326 MAP3K3 ASPSCR1 PRKAB2 TANC2 RHOA LOC100505715 LOC100505685 BIRC5 DGKH GNB1 ZZZ3 BRIP1 C14orf39 CAMTA1 RTCA ACTR8 C7orf57 RUNX2 SZRD1
FARSB USP33 BCL2L12 IL11 ENO1 PFN2 NUP188 LOC729970 DOLPP1 ZNF404 TTC23 OTUD7B LUZP1 NUP85 TAF12 SUSD5 MYOD1 KIF1B ZNF283 IBSP PRKCA RNF115 ZFAND2B ZNHIT6 REEP1
PIP5K1A LRRC15 NUP62 ELOA MRAS ZNF230 EPHB2 PPM1E DCTN2 HAPLN1 TRAM2 COG1 TRMT13 SH3GLB1 RBFOX2 TGFBRAP1 YTHDF2 LHB LOC100506403 ZIK1 EIF2S1 PSMC5 CDR1 CEP131 MDFI
MAP3K4 PDLIM7 PHACTR4 MICOS10 CNN1 PLAUR ZNF416 CXCL13 EOMES CILK1 MRC2 LINC02901 HOMEZ ASB5 JAG2 HS3ST3B1 NPLOC4 IFT25 CREB3L1 TBC1D25 SANBR PTTG1IP RCC1 ANKS1B LOC645321
FBXO42 RPPH1 SRSF4 ZNF295-AS1 DYRK2 TAF2 NRDC TRAIP FLNC KCNA7 TMEM201 POLR3C GPC1 HGS NEDD8 LIN7B KCNV2 NANOS3 FLRT1 GPC2 ATP5MF MCRIP1 STRA13 LSS COL10A1
CCDC150 HSD17B10 SPCS3 RSPO2 KRABD1 NPAS4 RASGEF1C FAM218A SERTAD2 KLHL17 HNRNPR PHF13 CEP85 GLMN TENM2 PIGK SGO2 GYS1 DONSON GALNT15 GOPC U2AF1 TSC22D2 ID3 EFR3A
ACTA2 FNDC1 DYSF CENPW SNAPC1 TG DIRC3 LRWD1 RUVBL2 ZBTB17 MAB21L2 OGFOD3 CDK16 TIAM2 CENPO ZNF708 MAP3K6 WDPCP TLN2 KBTBD6 TSTD2 TTLL7 DOCK3 RWDD3 TCF19
FLJ37201 SDF4 CAPN7 DDAH1 NDUFB2 RPAP2 BCAR1 RCAN1 GALNT17 CDKN3 ODF2L HSPB3 CCN4 MTNAP1 PLPP7 GTF2B CDH24 FLNA MID1 EMC1 MYOCD SLC38A3 ACTC1 SAP30BP NTNG1
PRIM2 BARD1 CEBPG RANBP17 CUX1 NEXN ADRA1D COL11A1 MATN2 CCDC85C KIT AJUBA SGCB SKA2 HHIPL2 SALL1 ATG5 MAST2 NKX3-2 RPF1 ARHGAP31 CCDC3 CA3 OTX2 MGC45800
TGFB1 TBK1 NAA16 RTL3 GPATCH2L TUBA4A RPL38 NCAPG2 HS2ST1 RAP1A SH2B1 MAP1LC3A SASS6 DEUP1 DR1 ZNF655 ARL16 NEK1 LOC100506895 CSDC2 EXOC7 PITX2 CEP78 GARRE1 PRPSAP1
TM2D3

Low expression (336):
ATRX, PSMF1, COG2, TSNAX, LYVE1, RPRD1B, PNPLA6, BBS1, LYPLA1, LINC00313, ERICH1, SNCB, HAGHL, USH1G, TOMM20, EDC3, ARHGEF26-AS1, GGPS1, AAR2, LOC100507424, ZNRD2, FSAF1, USE1, CARNS1, FOXJ3,
SASH3, ARMC1, VENTXP1, TOMM70, SMR3B, SH3TC2, EXOC8, MPV17L, MAP3K9, PPCS, DESI2, NUP133, DRG2, TTC29, ARID4B, ARIH1, CHCT1, TSPEAR-AS2, SLC25A26, ALOX12, C16orf46, LOC100286922, ADSS2, TFB2M, TRIM35,
IFT38, TRMT10C, RNFT2, TRIP4, CHMP2A, OR10H3, ZBTB11, DCAF8, LOC171391, C1QTNF9, ANKRD31, BTBD16, NLRP13, PCNX3, LMO3, RBM34, TTI1, POP4, PRKAR1B, MAPK11, MRPL45, ARV1, LOC100505564, EARS2, COA6,
TASOR, MAN2C1, RAB11B, ULK3, PHB2, ACER1, ZNF461, GNPAT, HNRNPU, PIGB, CES2, TSPAN16, DCTN6, NDUFA9, EFCC1, GP2, CNST, TRAPPC12, CTNNBL1, GJB5, CST11, ZNF691, CRYAB, TMEM68, FBXO22,
LRRN4CL, MED8, HEATR1, L3MBTL1, TKFC, ODF1, SCAND1, HS1BP3, PCNP, UGT1A6, EPPIN, TBC1D23, LRRC4, MADCAM1, MAP3K11, CBY2, BAG4, TMOD4, ATN1, CNPY1, RPS20, MRPS17, UBXN2B, PIH1D2, SERPINA2,
ADIPOR2, RNF148, DRC7, NIT2, C7orf33, LOC100505774, OPLAH, DNAJC18, SDCCAG8, RDH13, GNPTAB, GPR153, EMG1, FRMD5, MRPL15, CNTNAP5, PPP2R2A, KLF15, GDF9, NDUFS2, URI1, EHBP1L1, SLMAP, RB1CC1, WNK1,
PTPMT1, DMTN, CYP11B1, DCAF12L2, EPX, SERHL2, TRIM42, CCAR2, IQCK, PDE12, SHROOM4, WDR26, WSCD1, MTR, RANBP10, SPP2, PLPP5, ACBD4, APOD, STX1B, LOC100505710, DNAJC14, IMP3, TMEM128, ADA2,
TAS2R1, BPI, ZC2HC1B, LINC00851, NPAP1, RB1, CDADC1, GET3, GJD2, HMGA1, B3GALT4, MZF1, RELA, BTNL8, TMEM41A, DALRD3, WDR97, MAT1A, REC114, CHCHD7, WDR31, CHI3L2, ATP6V1H, UBA3, PLA2G6,
GJB4, RYR1, LELP1, TAF1, LTBP3, IARS2, NRDE2, FAM131B, SARM1, OR1G1, FLJ37035, NTPCR, PCDHAC2, PMCHL2, NMB, MRPS27, PFKFB1, NEK11, CCR4, COASY, NRROS, KCNRG, ADAM21, FIGLA, IGBP1,
TARBP1, MAP4K2, IFT20, DSN1, MAP3K5, LOC286059, TSPAN31, TTC13, PSENEN, MFHAS1, LOC100507403, ADAM23, LOC100130938, SLAMF9, C6orf163, MRPS16, C1orf50, OR51B5, OLIG3, THOC7, CIRSR, BPIFA4P, LRRC20, PYM1, GHDC,
DUSP6, LRP5, HTN1, SHFL, UROS, PCED1A, DOK5, SNUPN, CCDC25, ZNF493, ZNF554, OPRPN, HBM, FAM107B, PTPN9, LOH12CR2, ZNF503-AS1, SLC4A5, CCDC24, NBEAL2, ART4, FH, CLSTN3, IQCF5, TASP1,
UFSP1, COQ5, LINC02912, PIGG, IGSF11-AS1, SZT2, ELP3, ITFG2, GRIK3, LOC647323, IDI2-AS1, CAMP, SKIC2, TM7SF2, NSD3, AIFM3, TEKT2, PGBD2, LY9, MUCL1, PPP1R9B, THYN1, SLC26A4, CDC42BPG, TAS2R41,
LRG1, HSPA12B, C6orf15, PPM1N, LOC100131691, GALK2, SLC35H1, ADPGK, NKAP, ATP8A2, PLPBP, BECN1, KCTD16, NIPSNAP2, C19orf12, KRTAP1-5, OR1F1, DELE1, HDDC3, KLK8, DENND6A, DNAAF1, TGS1, ZNF846, TRIAP1,
PHF20, TMEM141, SUCLG2, ATP5ME, DAB1, TRMT61B, TRIM10, NAPSA, GABRR2, CCL25, TMEM18
